Organism: Homo sapiens
Source: Enrichr library Rummagene transcription factors
Set type: gene sets mined from supplementary tables of open-access papers
Resource: https://rummagene.com/

Genes (25):
BICD1, TNRC18, RAB24, THRAP3, OS9, GCLC, INTS4, TP53, SRRM2, LAMP1, COL1A1, MANF, DCAF10, SMARCC2, SLCO5A1, RASSF8, BRD2, PDIA4, CALR, FTH1, ZFYVE9, ARHGAP9, PCBD2, MED20, GNAS

Set: PMC4868685-oncotarget-07-5273-s003.xlsx-KPD-Fusion Transcripts Identified In RNA-seq Data Of Osteosarcoma Cell Line KPD PAX4
Study: PMC4868685
